GO term: oxidoreductase activity, acting on the CH-NH2 group of donors, NAD or NADP as acceptor
Species: Aspergillus nidulans FGSC A4
Database: Gene Ontology annotations
Description: Catalysis of an oxidation-reduction (redox) reaction in which a CH-NH2 group acts as a hydrogen or electron donor and reduces NAD+ or NADP.
Identifier: GO:0016639
Parent terms: is a oxidoreductase activity, acting on the CH-NH2 group of donors
Child terms with annotated genes: amino-acid dehydrogenase [NAD(P)+] activity (2)
Aspect: molecular function
Evidence codes: IEA electronic annotation

Genes annotated directly (2):
- gdhA: enables, IEA
- ANIA_05134 (glutamate synthase (NADH)): enables, IEA

Further genes annotated to more specific terms (1):
ANIA_07451
